Atypical Hemolytic Uremic Syndrome
Homo sapiens, Enrichr library DisGeNET

Set type: genes associated with a disease
Resource: https://www.disgenet.org

Genes (38):
- ERVK-24 (endogenous retrovirus group K member 24)
- ERVK-19 (endogenous retrovirus group K member 19, envelope)
- THBD (thrombomodulin)
- IGAN1 (IgA nephropathy)
- ERVK-18 (endogenous retrovirus group K member 18)
- MS4A1 (membrane spanning 4-domains A1)
- CPB1 (carboxypeptidase B1)
- CD40LG (CD40 ligand)
- C4BPA (complement component 4 binding protein alpha)
- VWF (von Willebrand factor)
- WDTC1 (WD and tetratricopeptide repeats 1)
- ERVK-9 (endogenous retrovirus group K member 9)
- PIGA (phosphatidylinositol glycan anchor biosynthesis class A)
- ERVK-7 (endogenous retrovirus group K member 7)
- ERVK-21 (endogenous retrovirus group K member 21, envelope)
- CFI (complement factor I)
- GPI (glucose-6-phosphate isomerase)
- CFHR3 (complement factor H related 3)
- CFH (complement factor H)
- CFB (complement factor B)
- C4BPB (complement component 4 binding protein beta)
- DGKE (diacylglycerol kinase epsilon)
- CD46 (CD46 molecule)
- CFHR5 (complement factor H related 5)
- CFHR4 (complement factor H related 4)
- CFHR1 (complement factor H related 1)
- ERVK-25 (endogenous retrovirus group K member 25)
- ADAMTS13 (ADAM metallopeptidase with thrombospondin type 1 motif 13)
- CRP (C-reactive protein)
- KRT20 (keratin 20)
- CR1 (complement C3b/C4b receptor 1 (Knops blood group))
- HPLH1 (hemophagocytic lymphohistiocytosis 1)
- FHL1 (four and a half LIM domains 1)
- HP (haptoglobin)
- C3 (complement C3)
- ERVK-8 (endogenous retrovirus group K member 8, envelope)
- ERVK-10 (endogenous retrovirus group K member 10)
- CAPG (capping actin protein, gelsolin like)
